# Enteroendocrine cell, Intestinal crypt, Intestinal tumour

Organism: Mus musculus
Source: CellMarker 2.0
Tissue: Intestinal crypt
Condition: Intestinal tumour

Marker genes (1):
- chromogranin A: experiment (PMID 32322056)

Cell Ontology: CL:0000164
Papers: Paracrine orchestration of intestinal tumorigenesis by a mesenchymal niche. Nature 2020 (PMID 32322056)
